# UNCX (UNC homeobox)

Organism: Homo sapiens
Source: ChEA3 tissue library, hematopoietic
Content: genes co-expressed with the factor in samples of this tissue

Co-expressed genes (300):
NKX2-1, IGKV1D-22, ACTL8, POU3F3, IGKV2D-23, ADGRB1, C1QTNF4, STAB1, RPTOR, IGFBP2, DLL3, ADRA2C, MDFI, PRDM13, LGALS12, TMIE, NPW, DASS-23B5.2, DLGAP3, RPS24, CBX8, NKX3-2, RP1-47A17.1, IGKV2-23, PODXL2,
ADAMTS10, NALF2, HGF, RP11-159J3.1, SEMA3G, FOXL1, EPOP, AC005077.14, LSM14B, AMH, AD000091.3, ENTREP2, AC021021.1, TMTC2, IRX3, CALR, COCH, HOXD13, ARMH1, IL17RE, RPL6, AC004004.2, CELSR3, RTN4R, PPP6R2P1,
ZNF354B, STT3B, TRBV5-3, TSPOAP1, PRRT4, SPON1, FSCN1, SBK2, P4HB, RPP25, PHKG1P4, SLC4A11, RUNX1T1, ITM2C, CCNA1, PLPPR3, CLEC11A, TBKBP1, SUCNR1, GABRD, COL23A1, ZNF444P1, CERS1, MACROH2A1, ATOH1,
TBX1, GOLGA8N, CSN1S1, TSHZ3, NACC1, ARHGDIA, RP11-5A19.5, MPO, LINC00265-3P, MATK, TSKS, STK26, CLIP2, MAN2B1, IGKV1-22, ESYT2, CFD, EEF2, BCL2L10, SSBP4, FLT3, ASPNAT, LRP3, ESYT1, PLCG2,
MYLK2, PPP6R1, MEGF6, RPL26, KLRG2, DGKZ, TRGC1, EMB, DUSP8P1, UBE2E1, LRFN4, SLC2A4RG, MTA1, GAA, HAPLN4, PTGER1, RBM14, SNORC, IDH2, FOXD4L3, ATP2A2, EMILIN2, ERAS, NTNG2, ASIC1,
RPL35, RPL17, MLEC, SMARCD2, PTBP1, DPP7, CCDC106, EDN3, FBRSL1, CKB, MRPL12, NRARP, IRX5, CTD-3074O7.11, RP11-466H18.1, PPM1F, TNFRSF4, FAM78A, NETO2, CHST11, P2RY8, NUDT8, TRIM43B, TMEM94, OGDHL,
DAZAP1, FAM171A1, BHLHE23, TRBV16, KHSRP, SLC38A10, RIMBP3, OLIG1, RPL4, TMEM123, AC092384.1, BTN1A1, SPNS2, LYL1, AMN, RPL38, GSN, HNRNPL, KCTD8, MRC2, TNRC18, GANAB, RPL32, GJD3, SDF4,
OSBPL5, HMGN1, PPP1R9B, XBP1, GALK1, RPL7A, PTGDS, XAGE1B, PIEZO1, KLF16, TRBV17, BOP1, FBXL19, KDM5C, CRTAP, RPS17, PSMD3, ST3GAL4, JPT1, CYBA, AFF2, SUN2, LAMP1, WDR5, RPS4X,
PPP1R14B, NCLN, NKD2, ALPK3, TSC22D4, GBE1, CAPN15, U2AF2, CFAP47, AC007325.2, FGFRL1, ALYREF, EPDR1, APOBEC3AP1, LRRC59, MLLT1, CYP26A1, TRGJP1, SCRIB, RPS2, PLXND1, PHRF1, RP11-262H14.5, KIT, PCSK4,
GRIFIN, PREX1, CITED2, GDF1, CDK6, ORAI1, EIF1AXP2, RP11-271K11.1, DAGLA, PDE7A, AHR, KRT17P1, TMEM102, SCARB1, MLC1, DOK1, MTA2, ERF, IGKV3-34, LRRC38, SLC17A9, HCN2, DCAF15, NOMO1, SOX1,
RP11-19P22.10, RP11-433A19.2, GPX1, GALNT2, DLX1, RNF17, DISP3, ANKRD63, ST18, TCEA3, RPL19, STMN3, RP3-431A14.4, RP11-143E21.1, OS9, YBX1, HSP90B1, PPAN-P2RY11, EEF1G, RPL37, AC121251.1, LAMC3, ARHGEF2, PRSS57, RPL12,
ABCD1, PLAAT5, BLTP2, RALY, BAIAP2, DHX37, ELANE, CD96, SRSF9, AGRN, FREY1, CSPG5, PRDX1, CERCAM, NTN1, UBTF, WNT6, SLC26A9, UPF1, DDX54, RPL13, ITGA5, HSFX1, NELFB, EGFL7
